# DURVALUMAB

Organism: Homo sapiens
Source: DGIdb

Targets (11):
- PBRM1 (polybromo 1): CIViC
- MSH6 (mutS homolog 6): CIViC, JAX-CKB
- IDH1 (isocitrate dehydrogenase (NADP(+)) 1): JAX-CKB
- PDCD1 (programmed cell death 1): PharmGKB
- MSH2 (mutS homolog 2): CIViC, JAX-CKB
- EGFR (epidermal growth factor receptor): PharmGKB
- MLH1 (mutL homolog 1): JAX-CKB
- ATM (ATM serine/threonine kinase): JAX-CKB
- ALK (ALK receptor tyrosine kinase): JAX-CKB, PharmGKB
- PMS2 (PMS1 homolog 2, mismatch repair system component): JAX-CKB
- CD274 (CD274 molecule): inhibitor; CIViC, ChEMBL, FDA, JAX-CKB, PharmGKB, TTD
